# SIRPG

Organism: Homo sapiens
Source: miEAA, miRTarBase mature

microRNAs (6):
- hsa-miR-4736
- hsa-miR-6722-3p
- hsa-miR-4763-3p
- hsa-miR-1207-5p
- hsa-miR-7150
- hsa-miR-1909-3p
